# ONECUT3 (one cut homeobox 3)

Organism: Homo sapiens
Source: ChEA3 tissue library, endocrine glands
Content: genes co-expressed with the factor in samples of this tissue

Co-expressed genes (300):
SCN11A, RP1-34L19.1, KCNMB1, IL10, RPL23AP15, AC005086.2, RP11-217O12.1, MOGAT3, AC008686.1, RP11-680E19.1, RP11-694O4.1, HIF3A, FBXO27, KLRK1, UBTFL11, TEX11, SEPTIN12, KNL1, DNAH3, GPR83, AC073055.2, PRRG3, LINC03042, BUB3P1, TBX6,
SCGB2A2, RPS6KL1, AC000367.1, CFAP251, HNF4A, DIS3L, APELA, LLNLF-187D8.1, FGF23, PDCD4, ARHGAP42P5, B3GAT2, LRRC4C, RPL12P13, STK31, RP11-592N21.1, BUB1B, PLD5, VENTX, RBFOX3, LYPD4, TLCD3B, HAUS3, APOOL, NANOGP1,
TCL1B, DNAJB5P1, BUB1, MARCHF6, ZBTB8A, PCDHGA10, SHC1P2, CYP27C1, GPR35, RPS4XP9, RP11-290L7.5, KCNJ15, LMOD3, CTC-487M23.8, CNBD2, SINHCAFP3, FZD7, HYAL4, GMFB, HMGN1P14, CNDP1, IL1RAPL1, EFNA5, CFAP157, BTN3A2,
RP11-941H19.1, MTND4P6, SPATA4, RP11-492D6.3, RP11-43P5.1, LAMB4, RP11-762H8.2, OTUD6A, SLC3A1, NCALD, AL360294.1, UBE2N, GRIN3B, RASGEF1B, MYADML, SLC2A4, ITPRIPL1, CNKSR2, KHDC3L, TUBB8, HS3ST3B1, SLC9B1, PSTK, PRR16, RP3-499B10.3,
AIPL1, ESRRB, KAT7, SLC25A21, MTCO1P53, BNIP3P28, RP11-312J18.5, SPIB, GTF2H5, AL928654.7, CABP4, VRK3, KCNJ2, ST8SIA1, CACNA1A, MAEL, SENP7, ZNF26, RPS11P6, TERB1, RP1-89D4.1, TADA2A, ZNF302, EEF1A1P31, KCNH6,
RNF168, AL365202.1, AURKB, AL353898.1, DCAF4L2, BMPR1B, CACNG2, CHMP4B, UBTFL9, RPSAP29, ADAMTS4, NOX4, AARD, BACH2, RPL6P25, ZIM3, AL023875.1, BTBD7P1, MAFF, NOG, HEPACAM, RBM20, RP11-254G11.1, RP11-113I24.1, RP11-111M22.2,
SLC25A48, RP11-266L9.1, USP9YP3, TCL1A, AC006509.7, SLA2, SLC28A2, VSX2, CYP2C19, DAW1, FLG2, WIPF3, AC108039.1, GDPGP1, RP11-617J18.1, DPPA3, LIN52, SMIM31, RP5-994D16.12, RP11-151F5.2, RPSAP48, GRIN2A, SLFN12L, ZNF490, RBM22P2,
CYP4F3, MYOG, ORC6, ARHGEF26, PHACTR1, SCYL3, TRMT10C, KLF17, NANOS3, MORN3, DDX4, RHEBL1, RP11-566K19.12, CPEB1, ARL17B, LPAR3, UPB1, SV2C, FRG1, MIXL1, USP8, RNF122, RP11-349N19.2, CEP41, RP11-809N15.3,
RP11-129B9.1, AK9, RPGRIP1, NR6A1, CPAP, DNAH12, OR13I1P, RP11-324H7.1, FFAR1, POU5F1, SLC7A14, RP11-44M6.3, TTC17, SPINK9, DNAJC5G, RP11-1113L8.6, C10orf67, GPR85, FAUP2, C1QBP, RP5-890O15.3, CYLC2, FAM124A, RP1-27O5.3, YWHAQP5,
NPFFR1, ABC7-42418200C9.1, DAZL, GTF2H2C, PDGFA, LYRM1, RP11-38O23.4, DNAJC28, BEST2, ZNF16, RP11-462B18.1, NPAP1, LPAR4, C8orf34, GRM3, GABRP, VIL1, LIPH, SPEF2, RPL5P12, ZNF555, P2RX7, ARID5B, RPS24P13, MTND4P13,
ZNF688, SEMA4F, RP13-93L13.2, TPH1, ATAD3C, SRGAP1, NDUFB11, ACTG1P19, CLDN11, MOBP, SIM2, LRRC37A9P, RP11-6B6.3, TNFSF13B, RP11-567M21.3, AKAP5, ANXA13, LY6G5B, RP11-473P24.2, NPM1P35, GSDMA, SPATA22, LGALS4, PPP5D1P, RP11-177B4.1,
DRC12, HTATSF1P1, ZNG1E, CADM2, CHST5, SENP5, RP11-157G21.2, RPSAP53, RP1L1, TEN1-CDK3, FADS6, AC115617.2, RIT1, RP11-484L7.1, PLEKHA3, CCDC27, SLC51A, NBPF25P, ACTMAP, C3orf70, EEF1GP5, CELF4, FHP1, FCRL2, RPL12P16
